# NECAP1

Organism: Homo sapiens
Source: miEAA, NPInter mature

microRNAs (168):
hsa-miR-103a-2-5p, hsa-miR-105-3p, hsa-miR-106a-3p, hsa-miR-106b-3p, hsa-miR-107, hsa-miR-1207-3p, hsa-miR-126-3p, hsa-miR-1279, hsa-miR-1284, hsa-miR-1297, hsa-miR-1299, hsa-miR-1301-3p, hsa-miR-136-3p, hsa-miR-137-3p, hsa-miR-139-3p, hsa-miR-141-3p, hsa-miR-143-3p, hsa-miR-145-3p, hsa-miR-1468-5p, hsa-miR-147a, hsa-miR-150-3p, hsa-miR-154-3p, hsa-miR-15a-3p, hsa-miR-15b-3p, hsa-miR-16-1-3p,
hsa-miR-186-3p, hsa-miR-195-3p, hsa-miR-199a-5p, hsa-miR-199b-5p, hsa-miR-19b-1-5p, hsa-miR-200a-3p, hsa-miR-200b-3p, hsa-miR-203a-3p, hsa-miR-204-5p, hsa-miR-205-3p, hsa-miR-2053, hsa-miR-2054, hsa-miR-20b-3p, hsa-miR-211-5p, hsa-miR-212-5p, hsa-miR-214-3p, hsa-miR-216a-3p, hsa-miR-219a-1-3p, hsa-miR-224-5p, hsa-miR-25-3p, hsa-miR-26a-2-3p, hsa-miR-26b-3p, hsa-miR-27a-3p, hsa-miR-27b-3p, hsa-miR-28-3p,
hsa-miR-29a-3p, hsa-miR-29b-2-5p, hsa-miR-29c-3p, hsa-miR-302a-3p, hsa-miR-302c-3p, hsa-miR-302f, hsa-miR-30a-3p, hsa-miR-30b-3p, hsa-miR-30c-1-3p, hsa-miR-30c-2-3p, hsa-miR-30d-3p, hsa-miR-30e-3p, hsa-miR-3120-3p, hsa-miR-3121-3p, hsa-miR-3130-3p, hsa-miR-3133, hsa-miR-3139, hsa-miR-3143, hsa-miR-3145-3p, hsa-miR-3153, hsa-miR-3167, hsa-miR-32-3p, hsa-miR-320a-3p, hsa-miR-320b, hsa-miR-320c,
hsa-miR-320d, hsa-miR-323b-3p, hsa-miR-324-3p, hsa-miR-330-3p, hsa-miR-335-3p, hsa-miR-338-3p, hsa-miR-33a-3p, hsa-miR-340-3p, hsa-miR-34a-3p, hsa-miR-362-5p, hsa-miR-363-3p, hsa-miR-367-3p, hsa-miR-369-3p, hsa-miR-373-3p, hsa-miR-374a-3p, hsa-miR-374b-3p, hsa-miR-376a-3p, hsa-miR-376b-3p, hsa-miR-378a-5p, hsa-miR-378c, hsa-miR-378d, hsa-miR-378i, hsa-miR-384, hsa-miR-422a, hsa-miR-424-3p,
hsa-miR-425-3p, hsa-miR-4270, hsa-miR-4272, hsa-miR-4275, hsa-miR-4310, hsa-miR-452-3p, hsa-miR-454-3p, hsa-miR-466, hsa-miR-4770, hsa-miR-4782-3p, hsa-miR-487a-3p, hsa-miR-489-3p, hsa-miR-491-3p, hsa-miR-493-5p, hsa-miR-494-3p, hsa-miR-495-3p, hsa-miR-497-3p, hsa-miR-500a-3p, hsa-miR-501-3p, hsa-miR-502-3p, hsa-miR-503-5p, hsa-miR-507, hsa-miR-513a-3p, hsa-miR-513c-5p, hsa-miR-514b-3p,
hsa-miR-515-3p, hsa-miR-519d-3p, hsa-miR-519e-3p, hsa-miR-520d-3p, hsa-miR-524-3p, hsa-miR-526b-3p, hsa-miR-542-3p, hsa-miR-543, hsa-miR-548b-3p, hsa-miR-548k, hsa-miR-548u, hsa-miR-556-3p, hsa-miR-557, hsa-miR-573, hsa-miR-576-3p, hsa-miR-587, hsa-miR-589-3p, hsa-miR-590-3p, hsa-miR-593-3p, hsa-miR-606, hsa-miR-607, hsa-miR-6088, hsa-miR-613, hsa-miR-616-3p, hsa-miR-624-3p,
hsa-miR-635, hsa-miR-646, hsa-miR-655-3p, hsa-miR-656-3p, hsa-miR-660-5p, hsa-miR-6766-3p, hsa-miR-7-2-3p, hsa-miR-767-3p, hsa-miR-802, hsa-miR-873-5p, hsa-miR-885-3p, hsa-miR-889-3p, hsa-miR-9-3p, hsa-miR-922, hsa-miR-92a-1-5p, hsa-miR-92b-3p, hsa-miR-93-3p, hsa-miR-944
